# FTCD

Organism: Homo sapiens
Source: miEAA, NPInter mature

microRNAs (15):
hsa-miR-193a-3p, hsa-miR-29a-3p, hsa-miR-661, hsa-miR-3170, hsa-miR-370-3p, hsa-miR-483-3p, hsa-miR-29c-3p, hsa-miR-3065-3p, hsa-miR-29b-2-5p, hsa-miR-193b-3p, hsa-miR-1825, hsa-miR-4292, hsa-miR-500a-3p, hsa-miR-338-3p, hsa-miR-668-3p
